GO term: amino acid transport complex
Species: Gallus gallus
Database: Gene Ontology annotations
Description: A heteromeric protein complex consisting of a multi-transmembrane spanning subunit (the light chain) and a type II glycoprotein subunit (the heavy chain) that functions to transport amino acids across a plasma membrane.
Identifier: GO:1990184
Parent terms: is a plasma membrane protein complex
Aspect: cellular component
Evidence codes: IEA electronic annotation

Genes annotated directly (1):
- SLC7A5 (solute carrier family 7 member 5): part of, IEA
